microRNA set: NONHSAG033564
Species: Homo sapiens
Database: miEAA, NPInter precursor

microRNAs (4):
hsa-mir-6838, hsa-mir-107, hsa-mir-411, hsa-mir-194-2
